# microglia development

Organism: Danio rerio
Source: ZFIN single-gene phenotypes, by affected structure or process
Aspect: biological process

The process aimed at the progression of a microglial cell over time, from initial commitment of the cell to a specific fate, to the fully functional differentiated cell.

Genes whose perturbation gives this phenotype (5):
- lamtor4 (late endosomal/lysosomal adaptor, MAPK and MTOR activator 4): (decreased process quality) lamtor4<st99/st99> ZDB-PUB-160118-4
- nlrc3l (NLR family, CARD domain containing 3-like): (decreased occurrence) nlrc3l<st73/st73> ZDB-PUB-140130-1
- rraga (Ras-related GTP binding A): (decreased process quality) rraga<st77/st77> ZDB-PUB-160118-4; (decreased process quality) rraga<st77/st77>; gl22Tg ZDB-PUB-160118-4
- slc7a7 (solute carrier family 7 member 7): (decreased occurrence) slc7a7<t30713/t30713> ZDB-PUB-150512-6; (decreased occurrence) WT + MO1-slc7a7 ZDB-PUB-150512-6
- spi1b (Spi-1 proto-oncogene b): (arrested) WT + MO1-spi1b ZDB-PUB-130923-1; (decreased occurrence) WT + MO1-spi1b ZDB-PUB-150512-6

Identifier: GO:0014005
Synonyms: microglial cell development
Parent terms: is a glial cell development; is a myeloid cell development; part of microglia differentiation
